positive regulation of DNA methylation (GO:1905643)
Rattus norvegicus, miEAA, GO Annotations indirect mature

microRNAs (3):
rno-let-7a-5p, rno-miR-132-3p, rno-miR-18a-5p
